poly-N-acetyllactosamine biosynthetic process
Xenopus tropicalis, Gene Ontology annotations

The chemical reactions and pathways resulting in the formation of poly-N-acetyllactosamine, a carbohydrate composed of N-acetyllactosamine repeats (Gal-beta-1,4-GlcNAc-beta-1,3)n.

Identifier: GO:0030311
Synonyms: poly-N-acetyllactosamine anabolism; poly-N-acetyllactosamine biosynthesis; poly-N-acetyllactosamine formation; poly-N-acetyllactosamine synthesis
Parent terms: is a aminoglycan biosynthetic process; is a poly-N-acetyllactosamine metabolic process
Aspect: biological process
Evidence codes: IBA biological aspect of ancestor

Genes annotated directly: involved in, IBA (9):
- b3gnt3.2 (UDP-GlcNAc:betaGal beta-1,3-N-acetylglucosaminyltransferase 3, gene 2)
- b3gnt4 (UDP-GlcNAc:betaGal beta-1,3-N-acetylglucosaminyltransferase 4)
- b3gnt9 (UDP-GlcNAc:betaGal beta-1,3-N-acetylglucosaminyltransferase 9)
- dmac2 (distal membrane arm assembly component 2)
- kras (KRAS proto-oncogene, GTPase)
- LOC101733889 (N-acetyllactosaminide beta-1,3-N-acetylglucosaminyltransferase 4-like)
- LOC116409851 (N-acetyllactosaminide beta-1,3-N-acetylglucosaminyltransferase 3-like)
- LOC116409854 (acetylgalactosaminyl-O-glycosyl-glycoprotein beta-1,3-N-acetylglucosaminyltransferase-like)
- XB5969542 (provisional ortholog of UDP-GlcNAc:betaGal beta-1,3-N-acetylglucosaminyltransferase 7)
